Organism: Homo sapiens
Source: Human Phenotype Ontology gene annotations

Genes with this phenotype in their diseases (30):
- BANK1 (B cell scaffold protein with ankyrin repeats 1): Systemic lupus erythematosus (ORPHA:536, occasional)
- BLK (BLK proto-oncogene, Src family tyrosine kinase): Systemic lupus erythematosus (ORPHA:536, occasional)
- C4A (complement C4A (Chido/Rodgers blood group)): Systemic lupus erythematosus (ORPHA:536, occasional)
- C4B (complement C4B (Chido/Rodgers blood group)): Systemic lupus erythematosus (ORPHA:536, occasional)
- CR2 (complement C3d receptor 2): Systemic lupus erythematosus (ORPHA:536, occasional)
- CTLA4 (cytotoxic T-lymphocyte associated protein 4): Systemic lupus erythematosus (ORPHA:536, occasional)
- DNASE1 (deoxyribonuclease 1): Systemic lupus erythematosus (ORPHA:536, occasional)
- ETS1 (ETS proto-oncogene 1, transcription factor): Systemic lupus erythematosus (ORPHA:536, occasional)
- FCGR2B (Fc gamma receptor IIb): Systemic lupus erythematosus (ORPHA:536, occasional)
- FCGR3B (Fc gamma receptor IIIb): Systemic lupus erythematosus (ORPHA:536, occasional)
- HLA-DRB1 (major histocompatibility complex, class II, DR beta 1): Systemic lupus erythematosus (ORPHA:536, occasional)
- IGHG1 (immunoglobulin heavy constant gamma 1 (G1m marker)): Systemic lupus erythematosus (ORPHA:536, occasional)
- IL10 (interleukin 10): Systemic lupus erythematosus (ORPHA:536, occasional)
- IRAK1 (interleukin 1 receptor associated kinase 1): Systemic lupus erythematosus (ORPHA:536, occasional)
- IRF5 (interferon regulatory factor 5): Systemic lupus erythematosus (ORPHA:536, occasional)
- ITGAM (integrin subunit alpha M): Systemic lupus erythematosus (ORPHA:536, occasional)
- JAZF1 (JAZF zinc finger 1): Systemic lupus erythematosus (ORPHA:536, occasional)
- KIAA0319L (KIAA0319 like): Systemic lupus erythematosus (ORPHA:536, occasional)
- MECP2 (methyl-CpG binding protein 2): Systemic lupus erythematosus (ORPHA:536, occasional)
- PDCD1 (programmed cell death 1): Systemic lupus erythematosus (ORPHA:536, occasional)
- PTPN22 (protein tyrosine phosphatase non-receptor type 22): Systemic lupus erythematosus (ORPHA:536, occasional)
- PXK (PX domain containing serine/threonine kinase like): Systemic lupus erythematosus (ORPHA:536, occasional)
- SPP1 (secreted phosphoprotein 1): Systemic lupus erythematosus (ORPHA:536, occasional)
- STAT4 (signal transducer and activator of transcription 4): Systemic lupus erythematosus (ORPHA:536, occasional)
- TLR7 (toll like receptor 7): Systemic lupus erythematosus (ORPHA:536, occasional)
- TNFAIP3 (TNF alpha induced protein 3): Systemic lupus erythematosus (ORPHA:536, occasional)
- TNFSF4 (TNF superfamily member 4): Systemic lupus erythematosus (ORPHA:536, occasional)
- TNIP1 (TNFAIP3 interacting protein 1): Systemic lupus erythematosus (ORPHA:536, occasional)
- TREX1 (three prime repair exonuclease 1): Systemic lupus erythematosus (ORPHA:536, occasional)
- UBE2L3 (ubiquitin conjugating enzyme E2 L3): Systemic lupus erythematosus (ORPHA:536, occasional)

Phenotype: Anti-nucleoporin 62 antibody positivity
The presence of autoantibodies (immunoglobulins) in the serum that react against nucleoporin 62.
Identifier: HP:0033556
Synonyms: Anti-p62 antibody positivity
Parent terms: is a Antinuclear antibody positivity
